Organism: Homo sapiens
Source: TransmiR v3, ChIP-seq

Level 1: binding at a predicted promoter (159):
hsa-mir-3671, hsa-mir-33a, hsa-mir-4477a, hsa-mir-548aw, hsa-mir-32, hsa-mir-10401, hsa-mir-6776, hsa-mir-15a, hsa-mir-1291, hsa-mir-4441, hsa-mir-3913-2, hsa-mir-6726, hsa-mir-3960, hsa-mir-10396a, hsa-mir-6724-3, hsa-mir-26a-2, hsa-mir-7112, hsa-mir-16-1, hsa-mir-5188, hsa-mir-4660, hsa-mir-6724-1, hsa-mir-9903, hsa-mir-630, hsa-mir-548c, hsa-mir-607,
hsa-mir-7-3, hsa-mir-4668, hsa-mir-5687, hsa-mir-3193, hsa-mir-3199-2, hsa-mir-1843, hsa-mir-3135a, hsa-mir-3155a, hsa-mir-3128, hsa-mir-1302-10, hsa-mir-4793, hsa-mir-3648-2, hsa-mir-4442, hsa-mir-8078, hsa-mir-4695, hsa-mir-4453, hsa-mir-3913-1, hsa-mir-582, hsa-mir-24-1, hsa-mir-320b-2, hsa-mir-1296, hsa-mir-6084, hsa-mir-4796, hsa-mir-6770-1, hsa-mir-3648-1,
hsa-mir-663a, hsa-mir-4642, hsa-mir-8076, hsa-mir-548ak, hsa-mir-8063, hsa-mir-12119, hsa-mir-548f-3, hsa-mir-212, hsa-mir-4794, hsa-mir-3912, hsa-mir-10393, hsa-mir-4716, hsa-mir-6874, hsa-mir-3133, hsa-mir-3661, hsa-mir-6843, hsa-mir-10392, hsa-mir-4737, hsa-mir-2110, hsa-mir-6859-2, hsa-mir-1302-3, hsa-let-7f-1, hsa-mir-3691, hsa-mir-6846, hsa-mir-1234,
hsa-mir-6529, hsa-mir-6842, hsa-mir-4706, hsa-mir-7706, hsa-mir-4781, hsa-mir-575, hsa-mir-326, hsa-mir-7976, hsa-mir-6825, hsa-mir-6132, hsa-mir-6501, hsa-mir-3610, hsa-mir-6755, hsa-mir-1469, hsa-mir-12121, hsa-mir-4795, hsa-mir-4635, hsa-let-7i, hsa-mir-132, hsa-mir-4678, hsa-mir-6511a-1, hsa-mir-4639, hsa-mir-10397, hsa-mir-7-2, hsa-mir-378a,
hsa-mir-3657, hsa-mir-2277, hsa-mir-4799, hsa-mir-1290, hsa-mir-4757, hsa-mir-3613, hsa-mir-2467, hsa-mir-548ar, hsa-mir-197, hsa-mir-635, hsa-mir-568, hsa-mir-27b, hsa-mir-1179, hsa-mir-2116, hsa-mir-616, hsa-mir-6081, hsa-let-7a-1, hsa-mir-1255b-2, hsa-mir-8075, hsa-mir-628, hsa-mir-107, hsa-mir-3973, hsa-mir-4440, hsa-mir-5696, hsa-mir-23b,
hsa-mir-564, hsa-mir-9851, hsa-mir-3160-1, hsa-mir-7-1, hsa-mir-614, hsa-mir-6834, hsa-mir-4469, hsa-mir-643, hsa-mir-4688, hsa-mir-6090, hsa-mir-10400, hsa-let-7d, hsa-mir-1183, hsa-mir-3180-4, hsa-mir-1289-1, hsa-mir-4746, hsa-mir-3191, hsa-mir-2861, hsa-mir-10399, hsa-mir-922, hsa-mir-101-1, hsa-mir-4657, hsa-mir-5692c-2, hsa-mir-12136, hsa-mir-4774,
hsa-mir-937, hsa-mir-3173, hsa-mir-3678, hsa-mir-12133, hsa-mir-6780b, hsa-mir-128-1, hsa-mir-3180-1, hsa-mir-7705, hsa-mir-140

Level 2: binding at a promoter supported by high-throughput data (222):
hsa-mir-6515, hsa-mir-4658, hsa-mir-378d-2, hsa-mir-1825, hsa-mir-4448, hsa-mir-877, hsa-mir-6133, hsa-mir-6783, hsa-mir-933, hsa-mir-548d-1, hsa-mir-6767, hsa-mir-3939, hsa-mir-577, hsa-mir-3655, hsa-mir-3614, hsa-mir-562, hsa-mir-1343, hsa-mir-6505, hsa-mir-3146, hsa-mir-3909, hsa-mir-4498, hsa-mir-6761, hsa-mir-3153, hsa-mir-5697, hsa-mir-3122,
hsa-mir-6862-1, hsa-mir-6734, hsa-mir-5581, hsa-mir-940, hsa-mir-4665, hsa-mir-3150a, hsa-mir-4730, hsa-mir-5090, hsa-mir-7110, hsa-mir-6125, hsa-mir-3684, hsa-mir-6873, hsa-mir-3179-1, hsa-mir-3121, hsa-mir-4438, hsa-mir-4804, hsa-mir-1278, hsa-mir-3165, hsa-mir-5582, hsa-mir-320a, hsa-mir-22, hsa-mir-301b, hsa-mir-1178, hsa-mir-6751, hsa-mir-4427,
hsa-mir-3680-2, hsa-mir-6849, hsa-mir-3654, hsa-mir-6762, hsa-mir-6806, hsa-mir-4326, hsa-mir-30d, hsa-mir-6889, hsa-mir-2278, hsa-mir-2909, hsa-mir-4467, hsa-mir-597, hsa-mir-6847, hsa-mir-4729, hsa-mir-1273g, hsa-mir-609, hsa-mir-4633, hsa-mir-4504, hsa-mir-6799, hsa-mir-6775, hsa-mir-4315-2, hsa-mir-4263, hsa-mir-4449, hsa-mir-8066, hsa-mir-6514,
hsa-mir-4511, hsa-mir-550a-2, hsa-mir-4512, hsa-mir-6855, hsa-mir-17, hsa-mir-106b, hsa-mir-4765, hsa-mir-6741, hsa-mir-548a-3, hsa-mir-589, hsa-mir-3916, hsa-mir-548e, hsa-mir-3192, hsa-mir-6070, hsa-mir-3653, hsa-mir-183, hsa-mir-7109, hsa-mir-3136, hsa-mir-588, hsa-mir-6508, hsa-mir-5088, hsa-mir-6851, hsa-mir-6877, hsa-mir-591, hsa-mir-4470,
hsa-mir-182, hsa-mir-6866, hsa-mir-92a-1, hsa-mir-103a-2, hsa-mir-4525, hsa-mir-761, hsa-mir-3163, hsa-mir-4700, hsa-mir-6859-3, hsa-mir-1236, hsa-mir-3652, hsa-mir-6856, hsa-mir-4777, hsa-mir-939, hsa-mir-6844, hsa-mir-25, hsa-mir-943, hsa-mir-593, hsa-mir-548l, hsa-mir-6754, hsa-mir-1255a, hsa-mir-544b, hsa-mir-6822, hsa-mir-499a, hsa-mir-6840,
hsa-mir-6729, hsa-mir-4315-1, hsa-mir-769, hsa-mir-6862-2, hsa-mir-6739, hsa-mir-636, hsa-mir-3179-4, hsa-mir-6766, hsa-mir-16-2, hsa-mir-7856, hsa-mir-4751, hsa-mir-4295, hsa-mir-6742, hsa-mir-4771-2, hsa-mir-6512, hsa-mir-550a-3, hsa-mir-3926-1, hsa-mir-4482, hsa-mir-93, hsa-mir-658, hsa-mir-3162, hsa-mir-3677, hsa-mir-3158-1, hsa-mir-4258, hsa-mir-4755,
hsa-mir-1307, hsa-mir-491, hsa-mir-6749, hsa-mir-30b, hsa-mir-6758, hsa-mir-1180, hsa-mir-6869, hsa-mir-130b, hsa-mir-4515, hsa-mir-6509, hsa-mir-611, hsa-mir-4644, hsa-mir-15b, hsa-mir-4742, hsa-mir-6735, hsa-mir-6848, hsa-mir-96, hsa-mir-553, hsa-mir-18a, hsa-mir-548o-2, hsa-mir-101-2, hsa-mir-6800, hsa-mir-3944, hsa-mir-659, hsa-mir-6820,
hsa-mir-627, hsa-mir-20a, hsa-mir-3680-1, hsa-mir-4534, hsa-mir-1273f, hsa-mir-19b-1, hsa-mir-4458, hsa-mir-555, hsa-mir-4485, hsa-mir-3177, hsa-mir-4659a, hsa-mir-4727, hsa-mir-4681, hsa-mir-19a, hsa-mir-1537, hsa-mir-6812, hsa-mir-5706, hsa-mir-6733, hsa-mir-185, hsa-mir-3140, hsa-mir-1322, hsa-mir-6778, hsa-mir-5089, hsa-mir-3651, hsa-mir-581,
hsa-mir-6750, hsa-mir-6837, hsa-mir-4459, hsa-mir-1268b, hsa-mir-554, hsa-mir-6893, hsa-mir-6759, hsa-mir-613, hsa-mir-4782, hsa-mir-5095, hsa-mir-8055, hsa-mir-6839, hsa-mir-4434, hsa-mir-942, hsa-mir-5096, hsa-mir-1292, hsa-mir-3917, hsa-mir-5584, hsa-mir-4663, hsa-mir-590, hsa-mir-548aa-2, hsa-mir-6769a

Transcription factor: ING2 (inhibitor of growth family member 2)
